pyridoxal 5,-phosphate salvage pathway
Saccharomyces cerevisiae, YeastCyc, ConsensusPathDB

Genes (4):
BUD16, PDX3, YLR456W, YPR172W
